# telomere maintenance via telomerase

Organism: Homo sapiens
Source: miEAA, miRPathDB GO Biological process mature

microRNAs (11):
hsa-miR-148a-3p hsa-miR-6887-5p hsa-miR-101-3p hsa-miR-100-5p hsa-miR-572 hsa-miR-4747-3p hsa-miR-331-3p hsa-miR-186-5p hsa-miR-550a-3p hsa-miR-625-3p hsa-miR-615-3p
